Organism: Homo sapiens
Source: Harmonizome dataset COSMIC Cell Line Gene Mutation Profiles
Set type: cell line
Association: gene-cell line associations by mutation of gene in cell line
Measurement: gene mutation by data aggregation

Genes (310):
GTPBP4, CENATAC, UNC93A, MYBPC3, PCDHA13, HYDIN, WDR17, SCN4A, SPATA18, KPRP, ZNF281, WWP2, FBN2, GPR153, CHRNB2, MAP3K6, ZDHHC22, SPDYE1, BCAM, GEMIN5, KRTAP5-2, ATP1A4, PLCB1, CEP295, PIK3R4,
TRIP11, PANX1, EOMES, TTYH2, HCLS1, RAD51AP2, RAPGEF6, TAB3, PEG3, MPPED1, CYP4F2, C1QB, ZNF404, IRF8, DHCR7, TRIO, RPE65, TGFBRAP1, FLT4, AKAP4, DCAF12L1, CR2, PPP1R12B, ARRDC3, ANKHD1-EIF4EBP3,
ITGAE, ALMS1, MLPH, NOX4, LRRIQ1, ATP2B4, HRNR, NR0B2, OTUD4, PLXNA4, ITIH5, CSF3R, NECTIN4, DNAH9, MUC16, MAGEA10, NRG3, TMEM183A, PRIM1, DOCK3, ACRBP, DIAPH2, PKP4, PKHD1L1, SEZ6,
GALNT15, KRTAP4-8, NLRP2, PKD1L3, IL36R, CCDC158, ATP7B, UNC13C, PARP8, CDK5, KRT76, LONP2, ZNF516, ZNF536, KDM7A, OR52N4, SLAMF1, ATP13A4, FLII, DENND1C, PRRT4, ANKHD1, AFG2A, CHD6, MYH13,
CRYBA1, USH2A, PFKL, AFF1, FCGBP, PTPRN2, PHIP, ZNF711, FNDC1, ESPNL, IARS2, HERC2, STT3A, MUC4, PABPC4, DMD, CDH13, ZNF518B, DPEP3, DNAI4, UNC45B, LRFN2, ALDH3A2, UCKL1, MYO5C,
ATRNL1, BRCA1, NR1H3, ALOXE3, ZNF616, MEMO1, CCDC15, TBC1D8, COL6A6, DOCK2, TMPRSS11F, KRTAP10-4, SPHKAP, SNAPC4, PPIL1, TPCN2, ZC3H6, ARSF, NPIPB15, MYLIP, DUOX1, RYR2, PER1, CSMD2, EXD2,
MYCBP2, EPHX2, SNX25, SCAND3, HOOK2, SGSM2, PRDM16, AGTPBP1, TARS2, VWA5A, ACOT2, MYT1L, TNKS, MGA, ZNF433, OR6Y1, SMG1, PLA2G4D, ZNF7, RALGAPA2, PYROXD1, ITGB4, GCNA, FN1, EMD,
NCOA6, SLC47A2, TTLL1, POM121, TDRD6, RRM2, CD109, SEPTIN8, TENM4, EIF2A, NCKAP1L, ECSIT, HBS1L, IBA57, AHNAK, DMRT3, ZIM2, MACF1, TP53, BOC, ITPKC, PARP3, CCT8, CSRNP3, TRAF4,
ZNF679, STIP1, SCGB1D4, FBXO36, ADCY10, HUWE1, TRPC6, SRP72, KRTAP29-1, ZFC3H1, RIN1, HSPA14, TAF15, CX3CL1, LRP5, TTN, URB2, RGS14, MCTP2, RAD54L2, BCR, HLA-DRB1, DLG2, ZNF177, OR2L1P,
RANBP17, LRGUK, ARHGEF10, DIAPH1, FAM120B, NLRP14, KIR3DL2, ACP1, GNPTAB, ARHGEF6, SEMA5A, GRIK3, PCMT1, SNAP47, RBBP8, NMBR, FAM149B1, GBF1, CAPN14, H2BC14, OR2T33, PFKFB1, LPA, NELL2, LILRA4,
BRINP3, NCAPG2, ZNF736, TKTL1, VHL, MAP3K13, TRIM28, GOSR2, SLC2A4, OR51I1, FUNDC1, PIK3C2B, KRTCAP2, CAGE1, HNRNPUL2, MSH6, CCR3, BFSP2, OR8K1, NOD1, GLIS1, ITPRID1, NLRP6, SLC39A5, CFAP57,
CAPN5, PTPRM, MLLT10, SLITRK2, FAM227A, DNAJC1, VN2R1P, PSD4, NRXN1, OTOGL, ZNF618, ITIH6, PLEKHA5, RIMS1, CHST9, SAT2, POLR1A, NUMA1, NINJ2, OR2B11, LDB3, MAGEA4, SLC44A4, SPECC1, GDAP1L1,
ZNF157, VPS13A, DRD5, KRT16, RANBP2, STK17A, TMEM212, PRICKLE2, USP44, MCAM

Gene set: VMRC-RCZ
Human renal carcinoma cell line. (BRENDA Tissue and Enzyme Source Ontology, BTO_0003715)
